fzd1
Homo sapiens, Harmonizome dataset GeneRIF Biological Term Annotations

frizzled class receptor 1. Members of the 'frizzled' gene family encode 7-transmembrane domain proteins that are receptors for Wnt signaling proteins. The FZD1 protein contains a signal peptide, a cysteine-rich domain in the N-terminal extracellular region, 7 transmembrane domains, and a C-terminal PDZ domain-binding motif. The FZD1 transcript is expressed in various tissues. [provided by RefSeq, Jul 2008] (NCBI Entrez Gene Database, 8321)

Set type: biological term
Association: gene-biological term associations from literature-supported statements describing functions of genes
Measurement: association by literature curation

Genes (9):
WNT3, E2F1, CTNNB1, ACE2, FZD1, PRKCD, ABCB1, WNT2, WNT4
